SFTPD (Homo sapiens): relations recorded in MSigDB transcription factor motif sets

SFTPD has its expression controlled by CEBPB [PMID 11596110]; JUN; LEF1.